Snora44
Mus musculus, miEAA, NPInter mature

microRNAs (4):
mmu-miR-292a-5p mmu-miR-1949 mmu-miR-6240 mmu-miR-690
